Organism: Homo sapiens
Source: miEAA, NPInter mature

microRNAs (40):
hsa-miR-363-3p, hsa-miR-448, hsa-miR-548d-3p, hsa-miR-409-3p, hsa-miR-33a-3p, hsa-miR-548j-5p, hsa-miR-92b-3p, hsa-miR-548c-3p, hsa-miR-548w, hsa-miR-548h-5p, hsa-miR-3163, hsa-miR-9-3p, hsa-miR-193a-3p, hsa-miR-3121-3p, hsa-miR-190a-5p, hsa-miR-921, hsa-miR-449b-3p, hsa-miR-633, hsa-miR-1909-3p, hsa-miR-93-3p, hsa-miR-552-3p, hsa-miR-559, hsa-miR-4269, hsa-miR-150-3p, hsa-miR-205-3p,
hsa-miR-548a-5p, hsa-miR-190b-5p, hsa-miR-126-3p, hsa-miR-548m, hsa-miR-367-3p, hsa-miR-153-3p, hsa-miR-600, hsa-miR-548b-3p, hsa-miR-656-3p, hsa-miR-92a-1-5p, hsa-miR-548i, hsa-miR-32-3p, hsa-miR-4257, hsa-miR-421, hsa-miR-25-3p

microRNA set: TRIO
